Organism: Homo sapiens
Source: CellMarker 2.0
Tissue: Bone
Condition: normal

Marker genes (4):
- CD163 (CD163 molecule): experiment (PMID 31520798)
- CD68 (CD68 molecule): experiment (PMID 30663865, 31520798)
- FCGR2A (Fc gamma receptor IIa): reported as CD32; experiment (PMID 31520798)
- TSPO (translocator protein): experiment (PMID 31520798)

Cell type: Macrophage, Bone
Cell Ontology: CL:0000235
Papers: Associations of Symptomatic Knee Osteoarthritis With Histopathologic Features in Subchondral Bone. Arthritis & rheumatology (Hoboken, N.J.) 2019 (PMID 30663865) | Macrophage M1/M2 polarization and rheumatoid arthritis: A systematic review. Autoimmunity reviews 2019 (PMID 31520798)
